ZNF420 (zinc finger protein 420)
Homo sapiens, ChEA3 tissue library, all tissues

Content: genes co-expressed with the factor in samples of this tissue

Co-expressed genes (300):
HDAC2, ZFP37, AC006116.13, CTD-3018O17.6, ST13P15, RP11-578O24.2, TRO, ZNF14, ZNF627, INTS2, HNRNPA1L2, FRMPD2B, TCERG1, KANSL2, MPHOSPH9, LHX4, PCDH11X, USP49, SDHCP2, TNR, PFN2, CXADR, ERAS, AC112497.1, TUT4,
SLC30A4, NUDT3, RPL17P40, RPS3P1, ZNF286B, KCNQ3, PCBD2, LL0XNC01-240C2.1, HEATR4, ZNF32, C6orf62, ZNF804B, ZNF614, MORF4L1, RP11-501C14.7, AC130360.8, RP3-472M2.2, ZNF682, RP11-2C24.5, THAP12P8, CEP57, NDUFB1P2, DCX, NAA15, DAAM1,
CTA-331F8.1, ZNF555, CAPS2, ZNF714, SLC35B4, BRD3, AIMP1P1, ZNF184, FLRT1, SRSF6, GRIA2, SOWAHB, PLPP6, ZNF549, SBNO1, MAP1B, DHX36, IFT81, PHIP, ZNF711, DSTYK, AL138479.3, USP9Y, AL354828.1, CXXC1P1,
FBXL20, USP47, SEL1L3, ZNF621, RRAGD, RALGPS1, LRRC37B, ARSF, STXBP4, DDX5, VIPAS39, ZNF480, PARP4P3, PAICSP3, KLF7, SRSF3, GGA2, CTD-2311M21.2, PTBP2, RP11-111M22.2, NREP, RP11-365D23.4, SPRY3, TIA1, SKP1,
EEF1A1P3, ZNF8, RPL21P32, RPL21P24, GOT2P2, CSRNP3, CEP290, DPYSL2, SKIC3, AASS, RP11-378J18.6, RGPD5, HEATR6, RP11-1267H10.2, PCDH11Y, BMS1P21, CTD-2561J22.2, ADAM20, ZNF100, ZNF304, ISL1, RP11-23J9.6, SLC26A5, RP11-295B17.6, CIAPIN1P,
RP11-365D23.2, HSF2, RPS23P1, JAKMIP2, RP11-524C21.1, USP8, RO60, CWC25, ANKRD36, STMN1, DNAJC18, PARG, CD200, PDK1, RP11-156F23.2, GRIK2, ZNF550, CCDC144NL, AC007389.1, REEP1, SOX5, MLLT11, GTF2H2C_2, SRP9, EFR3B,
DSCAM, ZNF426, BTF3P12, ZNF121, ATPAF2, FSD1L, CCDC163, ZNG1F, TPK1, GSKIP, SPINK13, TMEM184C, RP11-546M4.1, ZNF281, KIFAP3, RUFY3, WNK3, MARCHF6, UBA3, TUB, CLASP2, PTPRO, SEC22A, RP11-744K17.8, ZNF567,
ZSCAN23, TMEM256P2, PRH2, ZNF286A, OBI1, RP11-812I20.2, LRRC49, TAS2R12P, IL33, ESCO1, CFDP1, EPHA5, GPI, RP11-152F13.10, WSB1, ZNF460, CCDC171, DLX6, PCMTD2, ZNF569, RP11-455G16.1, SVBP, MAP2, C1QTNF7, C18orf54,
ZSCAN21, APEX1, EPHA6, RSPRY1, PSMC6, RP11-65E22.2, UNC79, ZNF253, TRIM68, MPPED2, SCLT1, GTF2H1, LDAH, ZNF334, TCEAL7, AK7, KCNT2, CTD-3006G17.2, TMEM170A, FBXL2, BRWD1, PGAP1, ZNF169, SSBP2, SMARCE1,
SOX4, OTUB2, CRYZL1, NUDT6, RPL23AP84, MAP3K13, TAS2R30, LIN7C, PCDHA9, ODR4, C1orf52, CFL1P1, ALKBH8, RP5-1041C10.3, ARMC8, PRR4, CEP95, ZNF260, TSEN2, NAALAD2, RAB18, RPL9P3, RPS20P22, AC108448.2, TUBA1A,
RUNX1T1, RP11-401E5.2, UBE2G1, SETBP1, LINC02210, YWHAQP6, RIMKLB, RNFT2, MNAT1, ACVR2A, TDP1, DPY30, COPS4, ATF7IP, DNAJA1, RP11-673D15.7, LRRC37A3, SLC30A9, TOGARAM1, PTCHD1, SLC44A5, RP11-42O15.2, RP11-139K1.2, HSDL1, CCNT1,
OBSCN-AS1, AC074141.3, PAFAH1B2, LINC02898, FAM117B, SCN3A, IDH1, KNSTRN, ORC3, MED6, AC018865.5, SOX11, ANAPC13, CREB1, C4orf46, ZNF250, AC002429.5, EIF4A1P8, EIF1B, ANK2, CLCN3P1, RANBP17, MRPL42, VN1R81P, LRRC3B
